# tRNA modification

Organism: Drosophila melanogaster
Source: Gene Ontology annotations
Aspect: biological process
Evidence codes: IBA biological aspect of ancestor; IDA direct assay; IEA electronic annotation; IMP mutant phenotype; ISS sequence or structural similarity

The covalent alteration of one or more nucleotides within a tRNA molecule to produce a tRNA molecule with a sequence that differs from that coded genetically.

Genes annotated directly (9):
- CG2006 (uncharacterized protein): involved in, IBA; IEA
- CG15014 (uncharacterized protein): involved in, IEA; IBA
- CG4045 (uncharacterized protein): involved in, IEA; ISS
- THG (tRNA-histidine guanylyltransferase): involved in, IEA; ISS
- Elp3 (Elongator complex protein 3): involved in, IMP PMID:36302967
- Dtwd2 (DTW domain containing 2): involved in, IDA PMID:33253256; IEA
- CG31381 (uncharacterized protein): involved in, ISS; IBA
- Adat1 (Adenosine deaminase, tRNA-specific 1): involved in, IDA PMID:10629039
- CG11109 (uncharacterized protein): involved in, ISS PMID:37226891

Genes annotated directly: involved in, IBA (4):
CG15914, CG9752, Elp5, wuho

Genes annotated directly: involved in, IEA (7):
CG17807 CG18528 CG3434 CG6345 CG6550 fid Tgt

Further genes annotated to more specific terms (51):
- AlkB (AlkB)
- CG12822 (uncharacterized protein)
- CG14618 (uncharacterized protein)
- CG1750 (uncharacterized protein)
- CG18048 (uncharacterized protein)
- CG18596 (uncharacterized protein)
- CG3021 (uncharacterized protein)
- CG3045 (uncharacterized protein)
- CG32281 (uncharacterized protein)
- CG33172 (uncharacterized protein)
- CG3368 (uncharacterized protein)
- CG34140 (uncharacterized protein)
- CG34195 (uncharacterized protein)
- CG3587 (uncharacterized protein)
- CG4610 (uncharacterized protein)
- CG5292 (uncharacterized protein)
- CG7849 (uncharacterized protein)
- CG8097 (uncharacterized protein)
- CG9386 (uncharacterized protein)
- Ctu1 (Cytosolic thiouridylase subunit 1)
- Ctu2 (Cytosolic thiouridylase subunit 2)
- Dph3 (Diphthamide biosynthesis 3)
- Dus1 (Dihydrouridine synthase 1)
- Dus2 (Dihydrouridine synthase 2)
- Dus3 (Dihydrouridine synthase 3)
- Dus4 (Dihydrouridine synthase 4)
- Elp1 (Elongator complex protein 1)
- Elp2 (Elongator complex protein 2)
- Elp4 (Elongator complex protein 4)
- Elp6 (Elongator complex protein 6)
- l(1)G0020 (lethal (1) G0020)
- Mettl2 (Methyltransferase like 2)
- Mt2 (Methyltransferase 2)
- Nfs1 (Nfs1 cysteine desulfurase)
- Nsun2 (NOP2-Sun domain family, member 2)
- Pus1 (Pseudouridine synthase 1)
- Pus10 (Pseudouridine synthase 10)
- Pus7 (Pseudouridine synthase 7)
- rswl (roswell)
- SecS (Sec synthetase)
- Tcs1 (Threonyl-carbamoyl synthesis 1)
- Tcs3 (Threonyl-carbamoyl synthesis 3)
- Tcs4 (Threonyl-carbamoyl synthesis 4)
- THADA (THADA)
- Trm1 (tRNA methyltransferase 1)
- Trm7-32 (tRNA methyltransferase 7-32)
- Trm7-34 (tRNA methyltransferase 7-34)
- Trmt6 (tRNA methyltransferase 6 non-catalytic subunit)
- Trmt61 (tRNA methyltransferase 61)
- Uba4 (Ubiquitin-like activating enzyme 4)
- Urm1 (Ubiquitin-related modifier 1)

Identifier: GO:0006400
Parent terms: is a tRNA processing; is a RNA modification
Child terms with annotated genes: tRNA wobble base modification (23); tRNA dihydrouridine synthesis (4); tRNA threonylcarbamoyladenosine modification (3); charged-tRNA amino acid modification (2); tRNA methylation (25); tRNA pseudouridine synthesis (6); tRNA thio-modification (6); tRNA methylthiolation (2); tRNA acetylation (1); mitochondrial tRNA modification (11)
